methyl-CpNpG binding
Rattus norvegicus, Gene Ontology annotations

Binding to a methylated cytosine/unspecified/guanine trinucleotide.

Identifier: GO:0010428
Parent terms: is a nucleotide binding
Aspect: molecular function
Evidence codes: ISO sequence orthology

Genes annotated directly (1):
- Zbtb4 (zinc finger and BTB domain containing 4): enables, ISO
